Compound: PD228164
Species: Homo sapiens
Database: Probes & Drugs

Targets (7):
- ALDH1A1 (aldehyde dehydrogenase 1 family member A1): biochemical pActivity 5.3
- IMPA1 (inositol monophosphatase 1): biochemical pActivity 5.7
- KMT2A (lysine methyltransferase 2A): biochemical pActivity 4.95
- MEN1 (menin 1): biochemical pActivity 4.95
- NPSR1 (neuropeptide S receptor 1): biochemical pActivity 4.6
- PTPN11 (protein tyrosine phosphatase non-receptor type 11): biochemical pActivity 4.85
- RXFP1 (relaxin family peptide receptor 1): biochemical pActivity 4.4
